Transcription factor: LEF1 (lymphoid enhancer binding factor 1)
Species: Homo sapiens
Database: ChEA3 tissue library, colon
Content: genes co-expressed with the factor in samples of this tissue

Co-expressed genes (300):
TCF7, LCK, TRAT1, FCMR, S1PR4, TRBC2, RASGRP2, TRBV4-1, TRBV7-9, TBC1D10C, TRAV12-1, C11orf21, TRBC1, ARMH1, TRAC, CORO1A, TRAF3IP3, GPSM3, TSPAN32, FAM78A, FGD3, TTC24, LTB, CDC42SE1, PIK3CD,
TRAV8-1, TRBV6-6, CD8B, TRAV21, CD37, TRAV14DV4, ARHGAP45, RIPOR2, GRK6, TRAV41, RNF166, GZMM, ARHGAP30, TRAV8-4, RGS19, TRDC, LAT, BIN2, NCF1B, C16orf54, RGS14, P2RY8, CD40LG, CCR7, PSTPIP1,
GIMAP7, MYO1G, TRAV5, SASH3, APBB1IP, SAP25, MAL, NRGN, NCF1C, LIMD2, KCNAB2, FMNL1, GATA3, HVCN1, ZAP70, RASGRP1, SEPTIN1, PTCRA, RASAL3, BCL11B, ITGAL, CD6, WAS, PPM1M, DPEP2,
PLCB2, TUBB1, IGHD, RAB37, ARHGEF1, ICAM3, SELL, SEMA4D, KLHL14, GIMAP1-GIMAP5, TRAV12-2, KLRF1, ARHGDIB, EVL, TRBV12-4, ARHGAP25, IL2RB, CX3CR1, TRGC1, ARHGAP9, TRGV10, FUT7, GP9, ALOX12, SSTR3,
OLIG1, NFE2, PRKCB, TRBV6-1, KLRC4-KLRK1, STK10, DEF6, ADAM8, FGR, EOMES, ITGB7, GRAP2, ACAP1, PTPN6, CARD11, TRAV6, TREML2, PPBP, OSCAR, TRBV24-1, TREML1, LRCH4, CD48, TMC8, ARHGAP4,
RP11-1094M14.8, MLC1, PVRIG, SH2D1B, CD3D, LY6G6F, TMEM71, PCP2, IKZF1, TRAV24, TRGC2, CRIP3, TRBV10-3, LSP1, NLRP1, FYB1, RIN3, FRAT1, PHOSPHO1, ACRBP, DOK2, RGS18, TBX21, TRBV18, LINGO3,
RP11-799D4.1, FCER2, RP11-564A8.8, S1PR5, SIPA1, CARMIL2, PTPRCAP, RAC2, CYTH4, SUSD3, AGAP2, ITGB2, CLEC2D, CTSW, AGER, CD79B, CD7, CD8A, SELPLG, TRBV21-1, CERKL, PARVG, ARRB2, MYO1F, MATK,
CCR9, ANKRD13D, CD3E, CCM2, ABTB1, AKNA, ZNF671, R3HDM4, VAV1, CFP, NCF2, TRBV30, TRBV19, CSK, KLRK1, TESPA1, IPCEF1, CD53, ITGAM, GIMAP4, YPEL3, LRRC25, HCLS1, CLEC12A, ANXA2R,
C19orf38, SPI1, NCF1, LILRA2, GLT1D1, HLA-E, MSL3, CCND3, LAPTM5, VSIR, SLAMF6, RASA3, GATA1, HLA-C, ITGA2B, MOB3A, CNN2, ZDHHC18, CMTM2, NFAM1, NLRC3, RASSF5, PIK3R5, SIGLEC5, IL16,
ZNF467, MNDA, MAP3K7CL, EVI2A, GPR25, CCR3, BTK, UCP2, FCN1, CPPED1, FGFBP2, LAT2, TRAV10, ATG16L2, TRBV13, RASGRP4, LCP1, DENND4B, HCK, ALOX5, EVI2B, CAMK4, BTG1P1, VSTM1, RP11-75L1.2,
HRH2, CTD-2545M3.6, FCRL6, GPR27, IL36A, CLEC12B, RUNX3, LST1, PRAM1, SNN, COTL1, PTPRC, GMFG, GYPC, OR52K3P, PACS1, CXCR2, WIPF1, CDKN2D, JAK3, HLA-A, ADGRE5, THEMIS, SLC46A2, FCRL3,
CYFIP2, PPP1R18, CXCR1, SEPTIN6, INPP5D, IRF5, CD5, ADCY7, LILRA6, TRGV9, ABCD2, ADORA2A, CD247, ZBTB18, FCGR3A, RP11-330H6.5, DGKZ, THEMIS2, NCR3, CXorf65, LILRA1, RCSD1, GP1BB, FOLR3, GTSF1L
